Organism: Homo sapiens
Source: Harmonizome dataset DisGeNET Gene-Disease Associations
Set type: disease
Association: gene-disease associations curated from genetic association studies
Measurement: genetic association by data aggregation from genome-wide association and other genetic association studies

Genes (712):
GDF15, CDKN1A, UBE2Z, ABCB4, CLU, TFEB, RB1CC1, A2M, CCL1, ST8SIA4, ASRGL1, BRCA2, NADK2, CYP24A1, THBS2, MT-ND6, ANLN, CNPY2, TBC1D9, CXCL16, SYT1, DPYSL3, ATG5, NXF1, POLDIP2,
LGALS1, SPARCL1, RASSF1, EDNRA, IL4, COL1A1, CARD9, BECN1, AP2S1, ASAP2, CEL, IL2RA, BHLHA15, DCN, IL1A, CFL1, MYC, ROPN1L, STXBP3, LMF1, DDIT3, FGB, ATP2C2, COL11A1, MTHFR,
IL12A, HRAS, PPIF, HSP90AB1, ADIPOQ, GPRC5A, CASR, MET, TACR1, SFRP1, DDI2, HTRA1, ACTB, FGF5, PCCA, NPTX2, BACH2, MT-ND4, GSTM2, TACR2, GLI1, LIPE, ADH4, SPEF2, TLR3,
ABCB1, HLA-DQA1, ATF3, DCTN6, CIDEC, CAVIN1, MMP2, SPINK1, MARVELD2, S100A9, LAMP2, SERPINA1, EPCAM, TMED7-TICAM2, ALDH2, MEFV, BTBD8, AMY2A, PRSS58, SMAD4, CRIPTO3, SKI, MIF, STAT3, CD274,
TNFRSF1B, LOC102724971, MRC1, HSF1, DUSP10, ATP8B1, CRK, STAT4, PPARG, CXCL8, CDC73, CD59, SLC5A7, F2RL1, EFHD2, FOXP3, PAPOLA, MUC5AC, HDAC2, PON1, NOX1, ATF6, NTSR1, FGA, TYMS,
ANXA6, HSPA1A, SOD2, HHIP, SARAF, AIP, CSF3, EIF3A, ADH1B, TBPL1, CCL5, HLA-DRB1, PTHLH, PPP1R16B, AQP1, VAMP8, TUSC2, LGALS3BP, TGFB1I1, DEFA1, PRTN3, SIGLEC7, GDE1, PDHX, MUC4,
HSPA5, CYGB, WNK2, ZNRD2, DBT, PSIP1, PTEN, NUDT15, ARG1, EPHX1, IL36R, PTCH1, MTPAP, CLDN2, IL22, NNT, CRIPTO, TBXAS1, GPT, AGPAT2, PDGFA, CX3CR1, UGT1A7, ACE2, SERPINB5,
UGT1A1, RNF19A, ASXL1, RMC1, BCAR1, SDC2, STUB1, TRPV1, NR0B2, CCR1, AKR1A1, MSX2, GSTT1, IFNB1, PIAS3, ASPA, ICAM1, QTRT1, CUZD1, SHH, ACE, ERBB2, NQO1, FGG, PLAUR,
NGFR, SPARC, UGT8, HLA-DPB1, PAEP, CRISP1, MMP1, POTEF, DSPP, ALOX5, RERE, ANXA10, TMED7, NFKBIA, PNPLA2, NBL1, RBP4, STC2, IL10, ANGPT1, USO1, RAMP1, REG4, IL5, IGF1,
SLCO1B3, ERAP1, IL18, FMOD, IFNG, RACK1, CTSG, MBL2, NLRP3, MMP10, NFATC1, G6PC1, SLC7A7, NOTCH3, JAK2, HPGDS, AGR2, RELA, TLR2, SLC37A4, CLEC9A, IL13, MT-ND1, ITGAM, IL6,
HGF, TLR4, ASIP, MMP7, LEPR, MUC16, HSPE1, TP53, FGF1, PTH, SELE, APOA5, IL2RB, RASSF6, ADAM10, HLA-DPA1, ARFRP1, CTNNB1, IKZF1, PRKCD, LGALS3, FGF2, GAPDH, MT-CO3, HRG,
HNF1B, REG1B, USE1, CETN1, CD44, ANXA2, IFNAR1, CCL8, SERPING1, ABCF1, TFF3, DPP4, TNFRSF10B, SMO, SLC12A2, CPA2, PRRT2, TBC1D8B, TICAM2, SLC12A9, SNCA, CASP9, HSPA1B, TRIM69, GH1,
LOC102723407, IGSF9, ANG, HSP90B1, CRISP3, TFPI2, SOX9, EREG, PCCB, CAV1, ADCYAP1, CASP1, HES1, PROM1, ADAMTS13, REG3A, EGR1, FASLG, FAS, ELANE, MAPK1, TIMP1, ADH1C, HIC1, PNLIP,
CCL20, HTR2A, ATF4, CD4, HSPB3, PSCA, MORC4, CASP12, CTRC, HLA-DQB1, GSTK1, IER3, IFNA1, IFT172, CXCL14, MINDY4, UGT1A8, A1CF, CD19, IL1RAP, PDAP1, MMP13, GPR35, AKR1B10, TNFSF10,
TLR9, BTG2, RIPK2, PPT1, BDKRB2, CD24, GRAP2, FXYD3, TTR, SH2D1A, MYD88, MDM2, HP, CBS, NFE2L2, CTLA4, PYCR1, IL17A, MYBBP1A, IRF2, SYCP1, NTS, GORASP1, SIRT2, FSTL1,
SERPINE1, SULF1, BSCL2, SLC8A1, PDPN, C1orf87, NR4A1, HSPA4, TM7SF2, CA2, CELA2A, EHMT1, RPL29, HIF1A, CTSD, PRDM14, IL24, IL21, CPB1, MT-ND5, CCL2, BAD, CHI3L1, STAT1, GGT1,
SNAP25, DUSP6, CXCR3, KRT8, EPAS1, MTAP, SMAD3, TCF3, GSTP1, FLI1, MANF, STX2, XBP1, SPP1, RCBTB1, SMN2, SPINK7, GCG, MRPS30, CD14, CRH, CXCL2, NOS2, KRAS, NUPR1,
ENPEP, TFIP11, FOS, DECR1, STIM1, PRKCB, NFKB1, RAG2, XIAP, CALCA, KHSRP, CYP1A1, HFE, CAT, GSTM1, TF, VIP, TGFB1, TFF2, NCOA3, HTR2C, SCPEP1, MMUT, NUP62CL, ANAPC13,
PRSS1, CD69, XDH, GABPA, AHR, NGF, MPO, OTC, NOD1, FGL2, SIRT1, CNR1, SULF2, IL33R, PPP3CB, VWF, TREM1, PPID, CCR4, EGFR, SMN1, APLN, S100A8, TNC, PDX1,
LPL, SLCO6A1, PPP5C, HMGB1, PSEN2, TMEM67, DEFA1B, MUC1, PPP3CA, FGF21, ZNF410, CTDSP1, GLP1R, ADH5, PIEZO1, IL15, MAP4K1, CDC20, NDUFS3, CTSB, GPIHBP1, SOD1, ST13, AMT, CDX2,
CASP3, PRSS2, YAP1, ASAP1, LCN2, VDR, S100A12, HMOX1, GCH1, MSLN, ARTN, GHRL, SAT1, TCF4, CFTR, CCR6, CCN2, CXCL10, BCL2, STX12, DUOX2, PLG, ITGB2, APOA4, SELP,
SERPINF2, IDO1, CTSL, IL16, KLK1, RIPK3, CEACAM1, TFF1, NOS1, GATA1, VMP1, ZGLP1, PRKCA, SMAD5, BCKDHB, RNF128, FN1, IL33, GREM1, CD38, MAPK14, IFITM3, UBR1, CRP, BCKDHA,
ADGRE5, SMAD2, BGLAP, LOC105379528, HAMP, COMT, STING1, USP14, GOLGA6A, ASPG, ADGRE2, APOC3, MUC7, BIRC5, TNFRSF10D, UBAC2, CHGA, IL1B, TICAM1, TYRP1, ASNS, IKBKG, HAP1, TK1, CXCL1,
NFYA, IL23R, IFNA13, TIGAR, LMNA, PDZD2, PNPLA3, IL23A, TNFRSF10C, C3, SLC25A13, IFI27, HDAC1, ALB, C4A, MT-CO1, AVP, CELA3A, ABO, LAIR1, CCKBR, NTRK1, PTGS2, SDC1, EGF,
FLNB, LEP, BMP2, F3, PTPN22, LYZ, JAK1, GP2, RIPPLY1, NAT2, SELL, EIF1, SEC14L2, AHSA1, CX3CL1, ADM, FDX1, INS, BRAF, NRDC, REG3G, SLC26A6, PAK4, VEGFA, KLRC4,
SOAT1, SMUG1, FUT2, CYP2E1, ISG20, ASPM, MT-CO2, CHRM3, SST, TPST2, NOD2, CD68, CRISPLD2, ACP3, CELA3B, EDN1, MT-CYB, TACR3, MDK, CUX1, APOC2, AIMP2, DNAAF6, MSC, TNF,
HSPA2, WAS, CD46, HEY2, CTRB1, APOE, SPOP, PPARGC1A, PPY, PRKD1, MIA, COMP, MST1, OCLN, CDKN2A, MUC2, CEACAM5, GPC1, CCK, PRSS3, HLA-A, PLA2G2A, TPMT, DUSP1, CEMP1,
TGFA, SCT, ELK3, ETV5, TNFRSF10A, ATN1, UGT1A6, REG1A, HCLS1, TXN, BNIP3L, CNR2, APCS, PROC, MPRIP, GIP, WNK1, IL36A, SRR, EBPL, TAC1, SOCS3, ZBTB16, PNLIPRP2, SDF4,
GNA11, CFB, CTRL, HLA-B, PSMD9, CPA1, CTRB2, PRKAR1A, JAG1, LTA, KRT5, CCND1

Set: Pancreatitis
Inflammation of the pancreas.. INFLAMMATION of the PANCREAS. Pancreatitis is classified as acute unless there are computed tomographic or endoscopic retrograde cholangiopancreatographic findings of CHRONIC PANCREATITIS (International Symposium on Acute Pancreatitis, Atlanta, 1992). The two most common forms of acute pancreatitis are ALCOHOLIC PANCREATITIS and gallstone pancreatitis. (Experimental Factor Ontology, EFO_0000278)
Link: https://www.disgenet.org/browser/0/1/0/C1868653
